MST1R (macrophage stimulating 1 receptor)
Homo sapiens, KEA3, HIPPIE library

Content: binding partners from HIPPIE

Interacting proteins (33):
- EPOR (erythropoietin receptor)
- YES1 (YES proto-oncogene 1, Src family tyrosine kinase)
- SLC33A1 (solute carrier family 33 member 1)
- YWHAH (tyrosine 3-monooxygenase/tryptophan 5-monooxygenase activation protein eta)
- PLCG1 (phospholipase C gamma 1)
- PLK1 (polo like kinase 1)
- MST1 (macrophage stimulating 1)
- RELA (RELA proto-oncogene, NF-kB subunit)
- GAB1 (GRB2 associated binding protein 1)
- SRC (SRC proto-oncogene, non-receptor tyrosine kinase)
- YWHAQ (tyrosine 3-monooxygenase/tryptophan 5-monooxygenase activation protein theta)
- SFN (stratifin)
- YWHAZ (tyrosine 3-monooxygenase/tryptophan 5-monooxygenase activation protein zeta)
- JAK2 (Janus kinase 2)
- YWHAB (tyrosine 3-monooxygenase/tryptophan 5-monooxygenase activation protein beta)
- PLXNB3 (plexin B3)
- PLXNB1 (plexin B1)
- PIK3R1 (phosphoinositide-3-kinase regulatory subunit 1)
- PTPRR (protein tyrosine phosphatase receptor type R)
- HYAL2 (hyaluronidase 2)
- PKM (pyruvate kinase M1/2)
- HSPA8 (heat shock protein family A (Hsp70) member 8)
- MST1R (macrophage stimulating 1 receptor)
- FURIN (furin, paired basic amino acid cleaving enzyme)
- CBL (Cbl proto-oncogene)
- PLXNB2 (plexin B2)
- SHC1 (SHC adaptor protein 1)
- PPP1CA (protein phosphatase 1 catalytic subunit alpha)
- STUB1 (STIP1 homology and U-box containing protein 1)
- HSP90AA1 (heat shock protein 90 alpha family class A member 1)
- AKT1 (AKT serine/threonine kinase 1)
- GRB2 (growth factor receptor bound protein 2)
- YWHAG (tyrosine 3-monooxygenase/tryptophan 5-monooxygenase activation protein gamma)
